TG(22:6(4Z,7Z,10Z,13Z,16Z,19Z)/18:1(11Z)/22:6(4Z,7Z,10Z,13Z,16Z,19Z))
Homo sapiens, Harmonizome dataset HMDB Metabolites of Enzymes

Link: http://www.hmdb.ca/metabolites/HMDB55911
Set type: metabolite
Association: protein-metabolite associations by manual literature curation
Measurement: association by literature curation

Genes (34):
- APOC3 (apolipoprotein C3)
- LIPC (lipase C, hepatic type)
- LIPA (lipase A, lysosomal acid type)
- PNLIPRP2 (pancreatic lipase related protein 2 (gene/pseudogene))
- MTTP (microsomal triglyceride transfer protein)
- APOE (apolipoprotein E)
- MGLL (monoglyceride lipase)
- LIPF (lipase F, gastric type)
- DGAT2 (diacylglycerol O-acyltransferase 2)
- SLC27A1 (solute carrier family 27 member 1)
- LIPG (lipase G, endothelial type)
- APOB (apolipoprotein B)
- APOA5 (apolipoprotein A5)
- PNPLA4 (patatin like domain 4, phospholipase and triacylglycerol lipase)
- PNLIPRP1 (pancreatic lipase related protein 1)
- MOGAT2 (monoacylglycerol O-acyltransferase 2)
- CPT2 (carnitine palmitoyltransferase 2)
- CES1 (carboxylesterase 1)
- P4HB (prolyl 4-hydroxylase subunit beta)
- CPT1A (carnitine palmitoyltransferase 1A)
- APOA1 (apolipoprotein A1)
- APOA4 (apolipoprotein A4)
- CD36 (CD36 molecule (CD36 blood group))
- CPT1B (carnitine palmitoyltransferase 1B)
- LPL (lipoprotein lipase)
- MOGAT3 (monoacylglycerol O-acyltransferase 3)
- PNLIP (pancreatic lipase)
- CEL (carboxyl ester lipase)
- PNPLA3 (patatin like domain 3, 1-acylglycerol-3-phosphate O-acyltransferase)
- CETP (cholesteryl ester transfer protein)
- PLB1 (phospholipase B1)
- LIPE (lipase E, hormone sensitive type)
- MOGAT1 (monoacylglycerol O-acyltransferase 1)
- DGAT1 (diacylglycerol O-acyltransferase 1)
